TG(18:2(9Z,12Z)/20:0/18:4(6Z,9Z,12Z,15Z))
Homo sapiens, Harmonizome dataset HMDB Metabolites of Enzymes

Link: http://www.hmdb.ca/metabolites/HMDB52465
Set type: metabolite
Association: protein-metabolite associations by manual literature curation
Measurement: association by literature curation

Genes (34):
PNLIP, CD36, CETP, DGAT1, PNLIPRP1, PNPLA4, CPT1A, LIPE, LIPG, MOGAT1, MTTP, LIPA, LPL, CPT2, PLB1, CPT1B, DGAT2, APOC3, MOGAT3, P4HB, APOB, SLC27A1, APOA4, PNPLA3, PNLIPRP2,
CES1, APOA1, LIPF, APOA5, CEL, MOGAT2, MGLL, APOE, LIPC
